Organism: Homo sapiens
Source: Harmonizome dataset Reactome Pathways 2024
Set type: pathway
Association: protein-pathway associations from curated pathways
Measurement: association by literature curation

Genes (19):
APOA1 APOB APOE CALR COL1A1 COL1A2 COL3A1 COL4A1 COL4A2 COLEC11 COLEC12 FTH1 FTL HSP90B1 MARCO MASP1 MSR1 SCARA5 SCGB3A2

Gene list: Scavenging by Class A Receptors
Link: https://reactome.org/PathwayBrowser/#/R-HSA-3000480
